# dendritic spine

Organism: Drosophila melanogaster
Source: FlyBase phenotype annotations (phenotypic class, or the anatomical structure affected)

Genes whose perturbation gives this phenotype (1):
- Cdc42 (Cell division cycle 42): Cdc42<4> PMID:12716918
